dendritic microtubule
Macaca mulatta, Gene Ontology annotations

Any microtubule in a dendrite, a neuron projection.

Identifier: GO:1901588
Synonyms: microtubule of dendrite; microtubulus of dendrite
Parent terms: is a microtubule; part of dendrite
Aspect: cellular component
Evidence codes: IEA electronic annotation

Genes annotated directly (2):
- MAP1A (microtubule associated protein 1A): located in, IEA
- ZNF804A (zinc finger protein 804A): located in, IEA
